Organism: Homo sapiens
Source: miEAA, NPInter mature

microRNAs (148):
hsa-miR-103a-2-5p hsa-miR-10a-3p hsa-miR-1179 hsa-miR-1185-5p hsa-miR-1197 hsa-miR-1237-3p hsa-miR-124-3p hsa-miR-1247-5p hsa-miR-1248 hsa-miR-1258 hsa-miR-125b-2-3p hsa-miR-1261 hsa-miR-1264 hsa-miR-1283 hsa-miR-130a-3p hsa-miR-1323 hsa-miR-134-5p hsa-miR-138-1-3p hsa-miR-138-2-3p hsa-miR-140-3p hsa-miR-142-3p hsa-miR-146a-3p hsa-miR-181a-3p hsa-miR-181b-5p hsa-miR-181c-3p
hsa-miR-181d-5p hsa-miR-183-3p hsa-miR-186-3p hsa-miR-196a-3p hsa-miR-199a-3p hsa-miR-199b-3p hsa-miR-200b-3p hsa-miR-200c-3p hsa-miR-202-3p hsa-miR-2053 hsa-miR-2054 hsa-miR-20a-3p hsa-miR-21-3p hsa-miR-2113 hsa-miR-217-5p hsa-miR-218-1-3p hsa-miR-223-3p hsa-miR-25-3p hsa-miR-29a-3p hsa-miR-302a-3p hsa-miR-302c-3p hsa-miR-302f hsa-miR-31-3p hsa-miR-3118 hsa-miR-3130-3p
hsa-miR-3140-3p hsa-miR-3143 hsa-miR-3146 hsa-miR-3163 hsa-miR-3164 hsa-miR-3167 hsa-miR-3182 hsa-miR-32-3p hsa-miR-320a-3p hsa-miR-320b hsa-miR-320c hsa-miR-320d hsa-miR-320e hsa-miR-323a-3p hsa-miR-329-3p hsa-miR-330-3p hsa-miR-331-3p hsa-miR-337-3p hsa-miR-33a-3p hsa-miR-33b-3p hsa-miR-340-3p hsa-miR-362-3p hsa-miR-363-3p hsa-miR-367-3p hsa-miR-369-3p
hsa-miR-371a-3p hsa-miR-373-3p hsa-miR-374a-3p hsa-miR-374b-3p hsa-miR-377-3p hsa-miR-409-3p hsa-miR-421 hsa-miR-4262 hsa-miR-4272 hsa-miR-4275 hsa-miR-4282 hsa-miR-4289 hsa-miR-429 hsa-miR-431-3p hsa-miR-4325 hsa-miR-4327 hsa-miR-449c-3p hsa-miR-450b-3p hsa-miR-454-3p hsa-miR-491-3p hsa-miR-493-3p hsa-miR-494-3p hsa-miR-495-3p hsa-miR-497-3p hsa-miR-505-3p
hsa-miR-506-3p hsa-miR-507 hsa-miR-509-3-5p hsa-miR-509-3p hsa-miR-513a-3p hsa-miR-513b-5p hsa-miR-520d-3p hsa-miR-520f-3p hsa-miR-524-3p hsa-miR-539-5p hsa-miR-543 hsa-miR-544a hsa-miR-548c-3p hsa-miR-548d-3p hsa-miR-548x-3p hsa-miR-557 hsa-miR-559 hsa-miR-561-3p hsa-miR-570-3p hsa-miR-576-3p hsa-miR-577 hsa-miR-578 hsa-miR-582-3p hsa-miR-586 hsa-miR-587
hsa-miR-590-3p hsa-miR-600 hsa-miR-603 hsa-miR-606 hsa-miR-607 hsa-miR-616-3p hsa-miR-624-3p hsa-miR-636 hsa-miR-640 hsa-miR-643 hsa-miR-651-5p hsa-miR-655-3p hsa-miR-675-3p hsa-miR-7-1-3p hsa-miR-7-2-3p hsa-miR-758-3p hsa-miR-876-3p hsa-miR-885-3p hsa-miR-888-3p hsa-miR-9-3p hsa-miR-924 hsa-miR-92a-1-5p hsa-miR-92b-3p

microRNA set: RNF103
